Organism: Mus musculus
Source: Gene Ontology annotations
Aspect: biological process
Evidence codes: IEA electronic annotation; ISO sequence orthology

Genes annotated directly (3):
- Pml (promyelocytic leukemia): involved in, ISO
- Gnl3 (guanine nucleotide binding protein nucleolar 3): involved in, IEA; ISO
- Gnl3l (guanine nucleotide binding protein nucleolar 3 like): involved in, IEA; ISO

GO term: positive regulation of protein localization to chromosome, telomeric region
Any process that activates or increases the frequency, rate or extent of protein localization to chromosome, telomeric region.
Identifier: GO:1904816
Synonyms: positive regulation of protein localisation to chromosome, telomeric region; positive regulation of protein localization to telomere; up regulation of protein localisation to chromosome, telomeric region; up regulation of protein localization to chromosome, telomeric region; up regulation of protein localization to telomere; up-regulation of protein localisation to chromosome, telomeric region
Parent terms: is a positive regulation of protein localization; is a regulation of protein localization to chromosome, telomeric region
Regulates: positively regulates protein localization to chromosome, telomeric region
